sacral dorsal root ganglion Peripherin neuron, peripheral nervous system
Homo sapiens, Human Reference Atlas ASCT+B tables

Located in: Sacral dorsal root ganglion
Organ: peripheral nervous system
References: Chang (2018) http://dx.doi.org/10.1007/s12264-017-0132-3; http://dx.doi.org/10.1007/s12264-017-0132-3,; Haberberger (2019) https://doi.org/10.3389/fncel.2019.00271; https://doi.org/10.3389/fncel.2019.002711

Protein markers (1):
- PRPH (peripherin)
